hypertension
Mus musculus (genes given as human orthologs), Harmonizome dataset MPO Gene-Phenotype Associations

Persistently high systemic arterial BLOOD PRESSURE. Based on multiple readings (BLOOD PRESSURE DETERMINATION), hypertension is currently defined as when SYSTOLIC PRESSURE is consistently greater than 140 mm Hg or when DIASTOLIC PRESSURE is consistently 90 mm Hg or more. (Experimental Factor Ontology, EFO_0000537)

Link: http://www.informatics.jax.org/searches/Phat.cgi?id=MP:0000231
Set type: phenotype
Association: gene-phenotype associations from phenotyping studies of knockout mice
Measurement: association by various assays depending on phenotype

Genes (41):
ABCC9, ACE2, ADD2, AGXT2, CACNA1B, CHGA, COMT, CORIN, CRHR2, CTH, CYP4A11, DRD5, ELN, FKBP1B, FSTL3, GUCA2B, HRAS, HSD11B2, IRS1, KCNK6, KRAS, MPV17, NEDD4L, NOS3, NPPA,
NPR1, P2RX1, PDC, PNMT, PPARG, PRKG1, SCNN1B, SLC12A6, SLC2A4, SLC6A18, TAL1, TLR5, VAV2, VAV3, VDR, WNK4
